PMC3335165-pone.0029824.s018.pdf-3-NCOA3 NCOA3
Homo sapiens, Enrichr library Rummagene transcription factors

Study: PMC3335165
Set type: gene sets mined from supplementary tables of open-access papers
Resource: https://rummagene.com/

Genes (30):
ARFGAP1, ATP5F1E, ATP5F1EP2, ATP9A, AURKA, CBR1, CDH26, COL9A3, CYB5A, DPM1, GID8, GNAS, LAMA5, MYO5B, NEDD4L, PMEPA1, PRPF6, PSMA7, RAB22A, RAE1, RBM38, RNF114, RTF2, SEC11C, STX16,
TPD52L2, UQCRQ, VAPB, ZNF217, ZNFX1
